Organism: Homo sapiens
Source: Harmonizome dataset PFOCR Pathway Figure Associations 2024
Set type: pathway
Association: protein-pathway associations extracted from figures in published literature
Measurement: association by literature curation

Genes (16):
- CDK4 (cyclin dependent kinase 4)
- CCND1 (cyclin D1)
- CDK6 (cyclin dependent kinase 6)
- ROS1 (ROS proto-oncogene 1, receptor tyrosine kinase)
- KRAS (KRas proto-oncogene, GTPase)
- EGFR (epidermal growth factor receptor)
- RET (ret proto-oncogene)
- CCND2 (cyclin D2)
- CCNE1 (cyclin E1)
- PTEN (phosphatase and tensin homolog)
- BRAF (B-Raf proto-oncogene, serine/threonine kinase)
- ALK (ALK receptor tyrosine kinase)
- RB1 (RB transcriptional corepressor 1)
- TP53 (tumor protein p53)
- NTRK1 (neurotrophic receptor tyrosine kinase 1)
- MTOR (mechanistic target of rapamycin kinase)

Set: PMC10302309__F2
Resistance to EGFR-TKIs in Non-Small Cell Lung Cancer: From Molecular Mechanisms to Clinical Application of New Therapeutic Strategies (Pathway Figure Optical Character Recognition, )
Study: PMC10302309
Link: https://pfocr.wikipathways.org/figures/PMC10302309__F2.html
